Pathway: catecholamine biosynthetic pathway
Species: Rattus norvegicus
Database: Rat Genome Database Pathway Ontology annotations
Description: Those metabolic reactions involved in the synthesis of catecholamines. Epinephrine, norepinephrine and dopamine are among the most abundant and are produced primarily from the adrenal medulla and the postganglionic fibers of the sympathetic nervous system.
Identifier: PW:0001235
Parent terms: is a catecholamine metabolic pathway; is a biogenic amine biosynthetic pathway
Child terms with annotated genes: dopamine biosynthetic pathway (4); epinephrine biosynthetic pathway (6); norepinephrine biosynthetic pathway (5)
Evidence codes: ISO sequence orthology

Genes annotated directly: ISO from SMPDB (4):
- Dbh (dopamine beta-hydroxylase)
- Ddc (dopa decarboxylase)
- Pnmt (phenylethanolamine-N-methyltransferase)
- Th (tyrosine hydroxylase)

Further genes annotated to more specific terms (2):
Slc18a2 Qdpr
